GO term: 90S preribosome
Species: Caenorhabditis elegans
Database: Gene Ontology annotations
Description: A large ribonucleoprotein complex considered to be the earliest preribosomal complex. In S. cerevisiae, it has a size of 90S and consists of the 35S pre-rRNA, early-associating ribosomal proteins most of which are part of the small ribosomal subunit, the U3 snoRNA and associated proteins.
Identifier: GO:0030686
Parent terms: is a preribosome
Child terms with annotated genes: Noc1p-Noc2p complex (1); Noc4p-Nop14p complex (2); Pwp2p-containing subcomplex of 90S preribosome (4); UTP-C complex (2); Mpp10 complex (3); PeBoW complex (3)
Aspect: cellular component
Evidence codes: IBA biological aspect of ancestor; IEA electronic annotation

Genes annotated directly (1):
- K05C4.5 (WD_REPEATS_REGION domain-containing protein): part of, IEA

Genes annotated directly: part of, IBA (8):
F54C9.9, srfb-1, T22H9.1, tag-151, utp-20, Y53C12B.1, Y61A9LA.10, ZK792.5

Further genes annotated to more specific terms (15):
- Y45F10D.7 (Small-subunit processome Utp21 domain-containing protein)
- lpd-7 (Pescadillo homolog)
- ZC434.4 (Ribosomal RNA-processing protein 7 homolog)
- bop-1 (Ribosome biogenesis protein BOP1 homolog)
- nol-14 (Nucleolar protein 14)
- T20B12.3 (nucleolar complex associated 4)
- C48B6.2 (U3 small nucleolar ribonucleoprotein imp3)
- ZK795.3 (Brix domain-containing protein ZK795.3)
- nol-6 (Nucleolar protein 6)
- F13H8.2 (Small-subunit processome Utp12 domain-containing protein)
- pro-2 (Nucleolar complex protein 2 homolog)
- B0280.9 (U3 small nucleolar RNA-associated protein 18 homolog)
- wdr-12 (Ribosome biogenesis protein WDR12 homolog)
- F55F8.3 (Periodic tryptophan protein 2 homolog)
- Y75B8A.7 (U3 small nucleolar ribonucleoprotein MPP10)
